Organism: Homo sapiens
Source: Harmonizome dataset HMDB Metabolites of Enzymes
Set type: metabolite
Association: protein-metabolite associations by manual literature curation
Measurement: association by literature curation

Genes (34):
APOA1, APOA4, APOA5, APOB, APOC3, APOE, CD36, CEL, CES1, CETP, CPT1A, CPT1B, CPT2, DGAT1, DGAT2, LIPA, LIPC, LIPE, LIPF, LIPG, LPL, MGLL, MOGAT1, MOGAT2, MOGAT3,
MTTP, P4HB, PLB1, PNLIP, PNLIPRP1, PNLIPRP2, PNPLA3, PNPLA4, SLC27A1

Gene list: TG(22:0/20:3n6/20:4(5Z,8Z,11Z,14Z))
Link: http://www.hmdb.ca/metabolites/HMDB46720
